Organism: Sus scrofa
Source: miEAA, miRBase Seed family mature

microRNAs (1):
ssc-miR-9807-5p

microRNA set: CUGUUGU
